# Asthma aspirin-sensitive

Organism: Homo sapiens
Source: DisGeNET, all sources
Class: Disease or Syndrome

Score below 0.1, mostly text-mined (8):
MT-CO1 PTGS1 ALOX5 HLA-DPB1 LTC4S MT-CO2 PTGS2 MTCO2P12

UMLS: C0856716
